Organism: Mus musculus
Source: Gene Ontology annotations
Aspect: molecular function
Evidence codes: IBA biological aspect of ancestor; IEA electronic annotation; IGI genetic interaction; ISO sequence orthology; ISS sequence or structural similarity

Genes annotated directly (2):
- Mccc1: contributes to, IGI with Sirt4 PMID:28380376; ISO; ISS; IBA; 1 more | enables, IEA; ISS; ISO
- Mccc2: contributes to, IGI with Sirt4 PMID:28380376; ISS; IBA; ISO; 1 more | enables, IEA

GO term: methylcrotonoyl-CoA carboxylase activity
Catalysis of the reaction: 3-methylbut-2-enoyl-CoA + ATP + bicarbonate = trans-3-methylglutaconyl-CoA + ADP + 2 H+ + phosphate.
Identifier: GO:0004485
Synonyms: MCCC activity
Parent terms: is a CoA carboxylase activity
